Organism: Homo sapiens
Source: GeneSigDB
Tissue: Breast
Study organism: Human
Platform: affy_U133A
Source paper: PMID 20508912, TABLEa-11

Genes (7):
- SOX1 (SRY-box transcription factor 1)
- NREP (neuronal regeneration related protein)
- CYFIP2 (cytoplasmic FMR1 interacting protein 2)
- ATP8A2 (ATPase phospholipid transporting 8A2)
- CDKN1B (cyclin dependent kinase inhibitor 1B)
- CXCL12 (C-X-C motif chemokine ligand 12)
- NEK11 (NIMA related kinase 11)

Signature: Breast_Chen10_10genes_Rapamycin
Ten genes that showed the highest positive correlation with rapamycin
 activity are listed in order of their p values. (Rapamycin)
